# GO0016328 lateral plasma membrane

Organism: Mus musculus
Source: miEAA, miRWalk GO mature

microRNAs (23):
- mmu-miR-19b-3p
- mmu-miR-9-5p
- mmu-miR-324-3p
- mmu-miR-206-3p
- mmu-miR-26a-5p
- mmu-miR-149-5p
- mmu-miR-15a-5p
- mmu-miR-181a-5p
- mmu-miR-541-5p
- mmu-miR-24-3p
- mmu-miR-30e-5p
- mmu-miR-340-5p
- mmu-miR-200a-3p
- mmu-miR-7b-5p
- mmu-miR-124-3p
- mmu-miR-223-3p
- mmu-miR-297a-5p
- mmu-miR-136-5p
- mmu-miR-425-5p
- mmu-miR-1a-3p
- mmu-miR-362-5p
- mmu-miR-155-5p
- mmu-miR-758-3p
